# trophoblastic neoplasm

Organism: Danio rerio
Source: Alliance of Genome Resources disease annotations
Evidence codes: IEA electronic annotation

A germ cell and embryonal cancer that derives from trophoblastic tissue.

Associated genes (3):
- kiss1 (KiSS-1 metastasis suppressor): marker via orthology, IEA based on KISS1 (Hsa)
- rnasel2 (ribonuclease like 2): marker via orthology, IEA based on ANG (Hsa)
- rnasel3 (ribonuclease like 3): marker via orthology, IEA based on ANG (Hsa)

Further genes annotated to more specific terms (26):
- alp3 (alkaline phosphatase 3)
- alpi.1 (alkaline phosphatase, intestinal, tandem duplicate 1)
- alpi.2 (alkaline phosphatase, intestinal, tandem duplicate 2)
- cga (glycoprotein hormones, alpha polypeptide)
- eftud2 (elongation factor Tu GTP binding domain containing 2)
- fgf8a (fibroblast growth factor 8a)
- fgf8b (fibroblast growth factor 8b)
- gpc3 (glypican 3)
- igf2a (insulin like growth factor 2a)
- igf2b (insulin like growth factor 2b)
- insra (insulin receptor a)
- insrb (insulin receptor b)
- mlh1 (mutL homolog 1, colon cancer, nonpolyposis type 2 (E. coli))
- mmp2 (matrix metallopeptidase 2)
- msh2 (mutS homolog 2 (E. coli))
- nlrc11 (NLR family, CARD domain containing 11)
- nlrc8 (NLR family CARD domain containing 8)
- nlrc9 (NLR family CARD domain containing 9)
- pdgfba (platelet derived growth factor subunit Ba)
- pdgfbb (platelet derived growth factor subunit Bb)
- pdgfrb (platelet-derived growth factor receptor, beta polypeptide)
- si:ch211-181d7.1 (si:ch211-181d7.1)
- si:ch211-181d7.2 (si:ch211-181d7.2)
- si:ch211-196h16.5 (si:ch211-196h16.5)
- si:dkey-121n8.7 (si:dkey-121n8.7)
- top6bl (TOP6B like initiator of meiotic double strand breaks)

Identifier: DOID:4085
Synonyms: Trophoblast Cancer; trophoblast cancers; Trophoblastic Cancer; Trophoblastic Cancers; trophoblastic neoplasms; Trophoblastic Tumor
Parent terms: is a germ cell and embryonal cancer; is a Germ Cell and Embryonal Neoplasms; is a Neoplastic Pregnancy Complications
Child terms with annotated genes: gestational trophoblastic neoplasm (14); choriocarcinoma (13)
